Phenotype: normal growth on tacrolimus
Species: Schizosaccharomyces pombe
Database: PomBase single-locus phenotype annotations
Description: A phenotype in which vegetative cell population growth is normal (i.e. indistinguishable from wild type) in a medium containing tacrolimus.
Identifier: FYPO:0001470
Synonyms: normal cell population growth in presence of tacrolimus; normal cell population growth on tacrolimus; normal cellular response to FK506; normal vegetative cell population growth on tacrolimus
Parent terms: is a normal vegetative cell population growth
Child terms with annotated genes: normal growth on tacrolimus during salt stress (1)

Genes whose perturbation gives this phenotype (9):
- cdc14 (SIN component Cdc14): cdc14-118 (amino_acid_mutation, Not assayed or wild type, cell growth assay) PMID:12354095
- ecm33 (extracellular leucine-rich repeat domain, receptor L domain-like Ecm33): ecm33delta (deletion, cell growth assay) PMID:22848669
- its8 (pig-N family GPI synthesis protein): its8-1 (amino_acid_mutation, Not assayed or wild type, microscopy) PMID:22848669
- ptc1 (serine/threonine protein phosphatase PP2C catalytic subunit Ptc1): ptc1delta (deletion, cell growth assay) PMID:17881729
- ptc2 (serine/threonine protein phosphatase PP2C catalytic subunit Ptc2): ptc2delta (deletion, cell growth assay) PMID:17881729
- ptc3 (protein phosphatase PP2C catalytic subunit Ptc3): ptc3delta (deletion, cell growth assay) PMID:17881729
- rad25 (14-3-3 protein Rad25): rad25+ (wild_type, Overexpression, cell growth assay) PMID:22496451
- rga2 (putative Rho-type GTPase-activating protein Rga2): rga2deltaPH (partial_amino_acid_deletion, Not assayed or wild type, cell growth assay) PMID:18793338
- sid2 (serine/threonine protein kinase (NDR family) Sid2): sid2-250 (amino_acid_mutation, Not assayed or wild type, cell growth assay) PMID:12354095

Further genes annotated to more specific terms (1):
sty1
